# molybdopterin synthase activity

Organism: Bos taurus
Source: Gene Ontology annotations
Aspect: molecular function
Evidence codes: IEA electronic annotation; ISS sequence or structural similarity

Catalysis of the conversion of precursor Z to molybdopterin, the final step in molybdopterin biosynthesis.

Genes annotated directly (2):
- A0ABI0NS77: enables, IEA
- MOCS2 (molybdenum cofactor synthesis 2): contributes to, ISS | enables, IEA; ISS

Identifier: GO:0030366
Parent terms: is a sulfurtransferase activity
